Set: PBMC-L2-CD8+ Effector Memory T
Species: Homo sapiens
Database: Enrichr library Azimuth 2023
Set type: marker genes of a cell type
Resource: https://azimuth.hubmapconsortium.org/

Genes (9):
- CST7 (cystatin F)
- TRGC2 (T cell receptor gamma constant 2)
- GZMH (granzyme H)
- NKG7 (natural killer cell granule protein 7)
- CD8B (CD8 subunit beta)
- TRAC (T cell receptor alpha constant)
- KLRD1 (killer cell lectin like receptor D1)
- CD8A (CD8 subunit alpha)
- GZMK (granzyme K)
